Gene set: Lymphatic endothelial cells in Heart
Species: Homo sapiens
Database: Enrichr library Descartes Cell Types and Tissue 2021
Set type: marker genes of a cell type
Resource: https://descartes.brotmanbaty.org/bbi/human-gene-expression-during-development/

Genes (42):
- SLC38A4 (solute carrier family 38 member 4)
- PTX3 (pentraxin 3)
- CNTNAP3B (contactin associated protein family member 3B)
- C6orf141 (chromosome 6 open reading frame 141)
- SLC60A1 (solute carrier family 60 member 1)
- P4HA3 (prolyl 4-hydroxylase subunit alpha 3)
- PROX1-AS1 (PROX1 antisense RNA 1)
- PROX1 (prospero homeobox 1)
- ACKR5 (atypical chemokine receptor 5)
- EFCC1 (EF-hand and coiled-coil domain containing 1)
- HOXD9 (homeobox D9)
- LINC00636 (long independently transcribed non-coding RNA 636)
- STAB2 (stabilin 2)
- PARD6G (par-6 family cell polarity regulator gamma)
- NTS (neurotensin)
- HOXD10 (homeobox D10)
- ABCA4 (ATP binding cassette subfamily A member 4)
- CCL21 (C-C motif chemokine ligand 21)
- PIK3C2G (phosphatidylinositol-4-phosphate 3-kinase catalytic subunit type 2 gamma)
- SPHK1 (sphingosine kinase 1)
- ADGRG3 (adhesion G protein-coupled receptor G3)
- GJD3 (gap junction protein delta 3)
- GNAT3 (G protein subunit alpha transducin 3)
- FZD10 (frizzled class receptor 10)
- C20orf204 (chromosome 20 open reading frame 204)
- TSPAN8 (tetraspanin 8)
- HOXD8 (homeobox D8)
- PGM5-AS1 (PGM5 antisense RNA 1)
- LINC01558 (long intergenic non-protein coding RNA 1558)
- GPR146 (G protein-coupled receptor 146)
- TSPEAR (thrombospondin type laminin G domain and EAR repeats)
- FLT4 (fms related receptor tyrosine kinase 4)
- CMKLR2 (chemerin chemokine-like receptor 2)
- TFF3 (trefoil factor 3)
- ANKRD36BP2 (ankyrin repeat domain 36B pseudogene 2)
- GDF10 (growth differentiation factor 10)
- TBX1 (T-box transcription factor 1)
- GDF15 (growth differentiation factor 15)
- TIPE3 (TNF alpha induced protein 8 like 3)
- HOXD4 (homeobox D4)
- MPP7 (MAGUK p55 scaffold protein 7)
- PGM5P1
